Set: Hip luxation
Species: Homo sapiens
Database: Enrichr library Rare Diseases AutoRIF ARCHS4 Predictions
Set type: genes associated with a disease
Resource: https://amp.pharm.mssm.edu/geneshot/

Genes (200):
CIZ1, USF2, BCL9L, CPSF1, ATN1, MMP15, CDC37, MAP2K2, GRAMD1B, SERINC2, SCRIB, GAK, GNA11, ADCY6, SLC27A4, ARHGEF16, SIX5, RAB5C, TMEM250, PLXNB2, ACSS2, KDELR1, IYD, NR2F6, JUND,
MBD3, FOXP4, FOXE1, MGLL, PPP6R1, TMEM259, ACADVL, PLCD3, MOGS, ATXN2L, ANAPC2, ISM1, AKT2, CC2D1A, PPP1R16A, AKT1, FBRS, PRKCSH, DNM2, TMBIM1, SREBF1, SCAMP4, AP1S1, ZC3H7B, EEF1D,
LRP10, SCAF1, MIR1199, MYH14, ZNF865, RBM42, SLC9A1, PAX8, MED25, TAF10, TELO2, MGAT4B, SCAP, LRP5, RAB1B, CENPB, REXO1, TRAPPC1, TAOK2, LMF2, TSHR, SLC2A4RG, ALOX12, STRN4, COL9A3,
INF2, RING1, PRR12, TLE5, RAI1, INTS1, NR5A1, ZNF358, MEPCE, HDHD3, ERF, GTPBP6, CYP11A1, U2AF2, ELMO3, CSNK1G2, ISOC2, LTBR, SF3A2, MLLT1, SLC10A3, CTD-2182N23.1, DGAT1, TRAF7, FBRSL1,
KCNQ1, MYO1C, RAVER1, SBF1, LONP1, HIRA, PC, MINK1, WBP2, SZRD1, SLC26A4, PPP1R12C, ZNF598, SYMPK, TNRC18, SLC4A2, CAPN1, CLASRP, SMOC2, PTBP1, SLC26A7, SULT2A1, BCAR1, GIPC1, SDF4,
ATP6V0C, CEP170B, LSR, CYP17A1, PPDPF, EPN1, SLC5A5, AKAP19, KLF16, FGFRL1, GNB2, BTBD2, CLUH, TMEM129, IRAK1, SAMD4B, KIAA2013, CAPNS1, AGPAT2, ANXA11, RPL28, CLPTM1, BAG6, FDXR, PRKAR2B,
CYB5R3, SLC38A10, TPRN, ZNF787, CORO1B, ACTN4, GPX4, NPLOC4, CDC42EP1, PKHD1L1, RAB11B, POR, LGALS12, PNPLA2, CDC42BPG, POLRMT, CLTB, DDX54, GAS2L1, NCOR2, CD151, NELFB, UPF1, PCYT2, HNRNPUL1,
WDTC1, INPP5J, NUCB1, PKP3, NOP53, ESRRA, MLXIP, ZMIZ2, TBC1D9B, ZBTB7A, NHSL3, SACK1H, MGRN1, EPS8L2, UBE2M, LZTS2, FDX1, SCARB1, MAVS, ZNF219, CYP21A2, GSK3A, RPS9, AKT1S1, GRINA
